# cerebellar granular layer structural organization

Organism: Gallus gallus
Source: Gene Ontology annotations
Aspect: biological process
Evidence codes: IEA electronic annotation

The process that contributes to the act of creating the structural organization of the cerebellar granule layer. This process pertains to the physical shaping of a rudimentary structure. The granular layer is the innermost layer of the cerebellar cortex. This layer contains densely packed small neurons, mostly granule cells. Some Golgi cells are found at the outer border. Granule neurons send parallel fibers to the upper molecular layer, where they synapse with Purkinje cell dendrites. Mossy fibers from the pontine nuclei in the white matter synapse with granule cell axons, Golgi cell axons and unipolar brush interneuron axons at cerebellar glomeruli in the granule cell layer.

Genes annotated directly (1):
- KIF14 (kinesin family member 14): involved in, IEA

Identifier: GO:0021685
Synonyms: cerebellar granular layer structural organisation
Parent terms: is a anatomical structure arrangement; part of cerebellar granular layer morphogenesis; part of cerebellar cortex structural organization
